# GO0043001 golgi to plasma membrane protein transport

Organism: Mus musculus
Source: miEAA, miRWalk GO mature

microRNAs (18):
- mmu-miR-136-5p
- mmu-miR-149-5p
- mmu-miR-15a-5p
- mmu-miR-17-5p
- mmu-miR-181a-5p
- mmu-miR-223-3p
- mmu-miR-24-3p
- mmu-miR-26a-5p
- mmu-miR-297a-5p
- mmu-miR-324-3p
- mmu-miR-340-5p
- mmu-miR-34b-5p
- mmu-miR-362-5p
- mmu-miR-425-5p
- mmu-miR-541-5p
- mmu-miR-758-3p
- mmu-miR-7b-5p
- mmu-miR-9-5p
